# somato-dendritic dopamine secretion

Organism: Homo sapiens
Source: Gene Ontology annotations
Aspect: biological process
Evidence codes: ISS sequence or structural similarity

The regulated release of dopamine from the somatodendritic compartment (cell body or dendrites) of a neuron.

Genes annotated directly (1):
- SLC18A2 (solute carrier family 18 member A2): involved in, ISS

Identifier: GO:0099123
Synonyms: somatodendritic dopamine release; STD DA release; STD dopamine release
Parent terms: is a dopamine secretion; is a establishment of localization in cell
